Organism: Caenorhabditis elegans
Source: WormEnrichr library Anatomic Associations WormBase 2018
Set type: genes associated with an anatomical structure

Genes (17):
ceh-2, inx-3, glr-8, flp-18, nlp-3, pnc-1, ceh-34, mnm-2, egl-36, ser-7, unc-7, acc-1, eat-4, npr-1, sng-1, unc-47, flp-13

Gene set: M3 neuron(WBbt:0003754)
